# Unstable angina

Organism: Homo sapiens
Source: miEAA, MNDR precursor

microRNAs (2):
- hsa-mir-210
- hsa-mir-499a
